CTCF (CCCTC-binding factor)
Homo sapiens, ChEA3 tissue library, liver

Content: genes co-expressed with the factor in samples of this tissue

Co-expressed genes (300):
NFE2, GATA1, MPP1, GMPR, GFI1B, ARMC8, CDYL, C11orf21, VCF1, GAB3, BTK, DCLRE1B, MFSD2B, CELF2, CENPU, SCLT1, ANKRD27, HMGB1, PIP5K1B, BARD1, XK, HBQ1, SSX2IP, DCK, NT5M,
PRKCB, ZBTB34, MOB1A, MOB1B, MLLT3, SLFN14, C21orf58, MBNL1, OR2W3, CCP110, STK26, ABCC4, EIF2AK1, SPECC1, STAP1, PPP1R12A, CEP135, PARPBP, KIAA1586, CKAP2, SENP1, NEIL3, JARID2, CDKN2D, IPO11,
TAL1, TESPA1, HK1, KIF15, SNCA, DNM1L, LRRCC1, NCOA4, KIF20B, RNF6, UIMC1, CEP44, OAZ1, ASF1A, PRKCQ, RPS12P31, SLC4A1AP, FIP1L1, CNOT6, TBPL1, SMC2, NPAT, LANCL3, PTP4A2, PRKAR2B,
RBL1, AGTPBP1, DCLRE1A, KIF2A, ELF1, RP11-673C5.1, MLC1, KLHL18, CEP162, NDE1, PIK3CG, KIF18A, USP33, MTURN, FBXO5, USP39, RPA1, DCP2, MKRN1, KIF24, FERMT3, ARHGAP18, PLK4, VRK1, ITM2A,
NEDD1, KCTD20, AC004381.6, XKR6, MIS18BP1, SHOC2, FIRRM, CEP20, CEP128, STON2, SUSD1, IRAG2, RGS6, PIP4K2A, ST8SIA6, BRD7, SH3TC2, TRIM58, MSH2, PDS5B, C18orf54, CORO1C, AC006116.22, CLHC1, CDC42SE2,
RNF8, HJURP, GNL3L, SLC8A3, CENPK, THAP11, GCSAML, GRAP2, RFESD, SRSF3, CLCN3, PRIMPOL, ODAD4, SAXO6, DEK, SLF1, FANCB, SPATA9, C9orf40, TAOK3, METTL4, RABGAP1L, BLM, H2BC21, APOBEC3C,
P2RX1, HEMGN, SMIM5, CDKN2AIP, HMGB2, STIL, BNIP3L, SKAP2, CPAP, PHKB, BTRC, RAB6B, TBC1D22B, FLACC1, ARHGDIB, PKHD1L1, DMTN, TADA2A, TACC3, HNRNPR, LAT, TREML2, CCDC18, SCFD2, UBE2F,
CERKL, BIN2, UCP2, VPS8, NUP93, DNAJC9, MARK3, ICAM4, DBF4, OSBP2, AC093616.4, CENPE, PSTPIP2, NUSAP1, QTMAN, RBBP4, MAPRE1, SP4, TEX10, NAP1L1, MAPRE2, H3C10, IFT52, SH3BGRL, DNAJC6,
POLQ, TGS1, SEPTIN7, GYPE, NOL8, INKA1, POLE3, CIP2A, CASP3, SHLD1, STAM, TENT5C, FGFR1OP2, GAPT, HBBP1, NUDT21, POC1B, DNM3, EAF2, EZH2, CDC27, CDC25A, MCM10, ZNF8-ERVK3-1, GAPVD1,
E2F3, MTMR2, ARHGAP19, PDCD10, CAP1, MATR3, PRR29, CATSPER1, MCM6, YWHAH, ARHGAP15, AMMECR1, ANAPC5, GYPC, RNF103-CHMP3, CDC7, TRAPPC2, LYL1, KLHL6, HAUS1, ARL6IP6, USP1, C6orf62, KIF14, GPR18,
TRDMT1, STAT5A, WDHD1, OPA1, DPY19L2, RAP2B, GAB1, TMPOP2, H2BC9, NCOA1, AKAP19, ORC1, ZBTB14, RAP1B, SRSF6, EFHC2, PCNP, JAK2, ITGB3BP, FUBP1, PTGS1, ASS1P1, FYB1, PLEK, RGS10,
ABI1, PLCH1, ASH2L, EXOSC9, PYCR2, MLH1, CD36, LGALS12, SASS6, HACD4, MED12L, TLK1, ARHGAP6, TM6SF1, GPR141, KIF11, TRAK2, LIMS1, ZMYM5, MITF, LIN54, ARMCX6, ZGRF1, MPL, H4C10P
